Organism: Homo sapiens
Source: GTRD 20.06
Method: at least one ChIP-seq meta-cluster of the factor in the promoter, -1000 to +100 bp from the transcription start site

Bound genes (151):
AC008443.4, AC008738.1, AC022098.4, AC051619.8, AC073896.4, AC108134.2, AC135048.3, AC239800.2, AC245014.1, AC246785.3, ACTB, AF111167.1, AGBL5, AGBL5-AS1, AJ003147.1, AJ003147.2, AL137802.1, AL139099.4, AL627171.1, ALOXE3, ANG, ARL1, ATG13, B4GAT1, B4GAT1-DT,
BCAR3, BCYRN1, BRPF1, BTBD19, C2orf42, CCDC107, CD83P1, CDKL4, CFAP418, CFL1, CGB1, CGB2, CIITA, COX8CP1, DPP9, DYNLT4, ECT2, ENSG00000188459, ENSG00000196295, ENSG00000204709, ENSG00000221031, ENSG00000224157, ENSG00000230530, ENSG00000232104, ENSG00000250222,
ENSG00000259060, ENSG00000259171, ENSG00000261348, ENSG00000267335, ENSG00000279123, FBXO31, FERRY3, FMC1, FMC1-LUC7L2, GARS1, GHET1, GSTA4, H3C9P, H4C8, HARBI1, HJV, HMGN4, HSPA6, ILF2, JUND, KLF2, KLF2-DT, KNL1, KRT8, LASP1,
LINC00240, LINC01623, LINC02453, LINC02739, LINC03126, LOC101928733, LOC105376805, LRP3, LTA4H, MAP1LC3B, MCRIP2, MED16, METTL26, MIR3188, MIR4521, MIR7-3, MIR7-3HG, MUS81, MYADM, MYNN, NCOA7, NDUFS7, PAMR1, PARP2, PGK1,
PLEKHG2, PLXDC1, POLG, POLG-DT, POLR3E, PPEF1, PPP6R3, PRMT5, PRMT5-DT, PSMB3, RAB11A, RAD51AP1, RELB, RFX1, RFX3, RN7SL1, RN7SL2, RNA5SP304, RNASE11, RNASE4, RNU1-5P, RNU1-6P, RNU6-1, RNU6-2, RNU6-8,
RNU6-9, RNU6ATAC, RNY1, RNY3, RNY4, RPS29, SACM1L, SETD1A, SFSWAP, SHF, SLC27A4, SMARCC2, TAGLN2, TIA1, TIMM22, TMEM259, TRIM41, Vault-3, VTRNA1-1, VTRNA1-2, VTRNA1-3, VTRNA2-1, WBP4, ZBTB35, ZNF839,
ZSCAN18

Factor: TERT (telomerase reverse transcriptase)
